Organism: Homo sapiens
Source: ChEA3 tissue library, osteoblast
Content: genes co-expressed with the factor in samples of this tissue

Co-expressed genes (300):
CTB-161J7.1, SLC16A6, CTD-2195M15.1, RP11-160C18.4, IL1RN, GJA8, SSU72P6, AC017104.4, RGS1, LONRF3, HSPA1B, CH507-9B2.1, RPS3AP15, AC002075.3, AC064853.3, CTC-260E6.2, HSPA7, HSPA6, HSPA1A, GADD45G, AC016831.5, AK4P6, OR4P1P, RP11-1094M14.1, RP11-266I3.8,
RP11-3J11.1, RP11-497J7.1, RP11-640A1.4, RPL39P33, OPN1MW2, BRIX1P1, KRTAP4-2, PSKH2, RP11-21G20.4, KRTAP9-12P, CCR1, LORICRIN, RP11-410C4.1, PROK2, CTD-2515C13.1, TPSP2, NDUFAF4P2, SIGLEC18P, RP11-349G13.2, GPR68, DUTP5, AC055876.1, CXCR4, TREML3P, AC009313.2,
KRT8P23, MRPL42P2, DNAJB1, SPRY2, BMP2, KCNF1, RP11-15P13.1, HSD3B2, RP11-513D4.3, LIF, POU3F2, FGFR3P1, LL0YNC03-29C1.1, ARC, CTRB2, PRSS22, UBC, CFHR2, EREG, KRTAP13-2, RPL7P53, SQSTM1, FOXJ1, CCL20, AKR1C1,
SLC26A9, IL38, LTA, SRXN1, UBN1, AC114814.2, RPL7L1P12, AMPD3, EGLN3, THBD, MMP12, XIRP1, SMOX, NR0B1, RPS7P12, ADCY8, HSPH1, TXNRD1, PNMA6A, SERPINB2, DNAJA4, FAM78A, B4GALNT1, EN2, BAG3,
DDX39BP2, DLL1, AKR1B10, ICOSLG, ITGA2, WNT3, DTX1, BRD2, PSMA6P3, PIK3R6, COXFA4L3, RASD1, RND3, PGAM1P4, EOMES, KLHL21, ODF1, TENT5C, PANX2, PPP1R15A, SLC6A15, SIGLEC9, HSP90AB1, RP11-561N12.5, NANOGP4,
MTATP8P2, RP11-98D18.7, JARID2, FGF6, TRIM16L, HS3ST2, NPY, SLC6A12, RP1-49C23.1, NXNP1, MRPL22P1, CXCL8, ADGRB1, TRIM51HP, NALF2, BCL2L10, BMP7, SYT3, KRTAP21-2, GPR15, CYMP, SH2B2, ZCCHC2, ZDHHC18, SUPT20HL2,
RGS16, DGKG, SLC17A6, WNT5A, ITGB3, ANKRD34B, SYNDIG1L, PTGS2, PACC1, KDM5C, ATP2B1, RP11-1053O12.1, HSP90AA1, C1QL2, PAG1, CD2, GPR84, FOXQ1, LPL, ACP3, NAMPT, PHACTR1, JPH1, GID4, RP11-644F5.15,
LMOD2, CH507-152C13.3, SEMA4C, RPL7P50, PDPN, RP11-569G9.7, CA2, RNF149, RP11-973N13.5, TM4SF19, ABTB3, SLC25A15P4, BSDC1, MTCO3P24, PNLIPRP3, DEDD2, AL135787.1, TMEM179, PCNPP3, PNMA3, CDKN1A, AC093166.4, NMB, CSTB, SPMAP2L,
CNNM4, CCL1, TSC22D1, AOC2, ATP5F1AP2, DDX3X, PHETA1, SIGLEC17P, AC009014.3, TSPAN7, KIF1A, HCG4P8, SLC26A3, RAP1GAP, IL36RN, THEM7P, LRRC37A, TNIP3, KLHL1, RP11-544A12.5, SPANXN3, PITPNC1, PCLO, FTHL18P, FRG2FP,
HSF2BP, RP11-588H23.5, POU3F1, RP11-29O6.2, OR5AU1, HTR2C, SPINK4, RBM24, CXCL9, RP11-787D11.1, OSGIN1, KCNA3, MFSD2A, ADAR, MVB12B, CYP1A1, ASCL1, PITPNA, HMX1, DCDC2C, KCNN3, CDHR1, PRDM13, SLC16A14, GLA,
AP001425.14, CTD-2224J9.4, TMEM95, RP11-322A17.1, RP11-342M1.6, KRT32, SLC25A44, MEGF10, RP5-836E8.1, FBXL16, ZNF280A, FOSB, EEF1A1P39, ATF1P1, DUSP6, MATK, AIRE, ACVR1C, RP5-862P8.2, GALNT13, SLC31A2, FASTKD5, CTSL, RP11-613E4.5, CACNA1G,
GLT1D1, TRIM9, TEX55, HSPA8, CTRB1, PRR18, HLA-DRB6, ADAM30, PTPN12, DPYS, MAFG, OR10AC1, PPP6R1, ZFP91, NOTCH1, ADCY10, RPL17P12, JUN, MGAT4B, MMP14, CHRNA3, EAF1, RGMB, TNFRSF10B, CRACD

Transcription factor: FOXA1 (forkhead box A1)
